Organism: Mus musculus
Source: miEAA, miRPathDB GO Biological process mature

microRNAs (5):
mmu-miR-532-5p mmu-miR-511-5p mmu-miR-3092-3p mmu-miR-3080-3p mmu-miR-1946b

microRNA set: neuronal stem cell population maintenance
